embryonic skeletal joint development
Rattus norvegicus, Gene Ontology annotations

The process, occurring during the embryonic phase, whose specific outcome is the progression of the skeletal joints over time, from formation to mature structure.

Identifier: GO:0072498
Parent terms: is a embryonic skeletal system development
Child terms with annotated genes: embryonic skeletal joint morphogenesis (12)
Aspect: biological process
Evidence codes: ISO sequence orthology

Genes annotated directly (5):
- Ihh (Indian hedgehog signaling molecule): acts upstream of or within, ISO
- Ext1 (exostosin glycosyltransferase 1): acts upstream of or within, ISO
- Osr2 (odd-skipped related transcription factor 2): involved in, ISO
- Slc2a10 (solute carrier family 2 member 10): acts upstream of or within, ISO
- Osr1 (odd-skipped related transcription factor 1): involved in, ISO

Further genes annotated to more specific terms (10):
Bmp4, Bmp7, Col2a1, Ctnnb1, Hoxa11, Hoxc11, Hoxd11, Hyal1, Nog, Shox2
